GO term: late endosome
Species: Danio rerio
Database: Gene Ontology annotations
Description: A prelysosomal endocytic organelle differentiated from early endosomes by lower lumenal pH and different protein composition. Late endosomes are more spherical than early endosomes and are mostly juxtanuclear, being concentrated near the microtubule organizing center.
Identifier: GO:0005770
Synonyms: prevacuolar compartment
Parent terms: is a endosome
Child terms with annotated genes: multivesicular body (18); late endosome membrane (92); Mon1-Ccz1 complex (5)
Aspect: cellular component
Evidence codes: IBA biological aspect of ancestor; IDA direct assay; IEA electronic annotation; ISS sequence or structural similarity

Genes annotated directly (10):
- atl1 (atlastin GTPase 1): located in, IDA PMID:20935645
- dennd10 (DENN domain containing 10): is active in, IBA | located in, ISS; IEA
- elapor1 (endosome-lysosome associated apoptosis and autophagy regulator 1): colocalizes with, IBA
- kidins220b (kinase D interacting substrate 220b): located in, ISS
- lamtor2 (late endosomal/lysosomal adaptor, MAPK and MTOR activator 2): located in, ISS
- mcoln1a (mucolipin TRP cation channel 1a): located in, IDA PMID:23585356
- mcoln1b (mucolipin TRP cation channel 1b): located in, IDA PMID:23585356
- slc38a9 (solute carrier family 38 member 9): located in, ISS
- snx14 (sorting nexin 14): is active in, IBA | located in, ISS
- tmem192 (transmembrane protein 192): is active in, IBA | located in, ISS; IEA

Genes annotated directly: located in, IEA (16):
dact2 rab27b si:dkey-13a21.4 rapgef2a stard3 unc13d mtm1 magi2b stx8 atp7b magi2a baiap3 plekhm1 wdr48a rapgef2b kidins220a

Genes annotated directly: is active in, IBA (9):
- ankrd13a (ankyrin repeat domain 13A)
- ap5m1 (adaptor related protein complex 5 subunit mu 1)
- ap5s1 (adaptor related protein complex 5 subunit sigma 1)
- clcn6 (Cl-/H+ antiporter 6)
- mvb12bb (multivesicular body subunit 12Bb)
- parm1 (prostate androgen-regulated mucin-like protein 1)
- rab9b (RAB9B, member RAS oncogene family)
- ttpa (tocopherol (alpha) transfer protein)
- vps41 (VPS41 subunit of HOPS complex)

Genes annotated directly: is active in, IBA | located in, IEA (4):
rubcn ankrd13b ankrd13d vps35

Genes annotated directly: located in, ISS; IEA (4):
kcmf1 rasef2 vipas39 wdr48b

Further genes annotated to more specific terms (94):
abca5, abcb6a, abcb6b, abhd6a, abhd6b, arl8a, arl8ba, arl8bb, atp13a3, b2m, b2ml, ccz1, chmp1a, chmp1b, chmp2a, chmp2ba, chmp2bb, chmp3, chmp4ba, chmp4bb, chmp5b, chmp6b, chmp7, clcn3, cyb561a3a,
cyb561a3b, dysf, hbl2, hgs, kcnk6, lamp1b, lamp5, lamtor1, lamtor3, litaf, litafd, mapkap1, marchf1, mhc2d4b, mhc2d8.35a1, mhc2d8.35b2, mhc2d8.46a, mhc2dbb, mhc2dga, mhc2dhb, micall2b, mon1a, mon1ba, mon1bb, mvb12a,
mvb12ba, myof, myofl, nedd4l, notch1b, osbpl11, pikfyve, pip4p1a, pip4p1b, pip4p2, pld1a, pld3, rmc1, si:ch211-202h22.7, si:ch211-202h22.8, si:ch211-202h22.9, si:dkeyp-75b4.8, slc11a2, slc30a2, slc30a4, slc31a1, slc31a2, slc39a14, snx16, sorl1,
tmem106ba, tmem106bb, tmem163a, tmem163b, vamp7, vopp1a, vopp1b, vps18, vps33a, vps33b, vps36, vps37ba, vps37d, vps4b, vta1, wdr81, wdr91, zgc:91968, zmp:0000001006
